regulation of transferase activity
Homo sapiens, Harmonizome dataset GO Biological Process Annotations 2015

Any process that modulates the frequency, rate or extent of transferase activity, the catalysis of the transfer of a group, e.g. a methyl group, glycosyl group, acyl group, phosphorus-containing, or other groups, from one compound (generally regarded as the donor) to another compound (generally regarded as the acceptor). Transferase is the systematic name for any enzyme of EC class 2. (Gene Ontology, GO_0051338)

Link: http://amigo.geneontology.org/amigo/term/GO:0051338
Set type: biological process

Genes (867):
ABI1, ABL1, ACADVL, ACD, ACE, ACSL1, ACVR2B, ADAM17, ADAM8, ADAM9, ADAR, ADARB1, ADCY1, ADCY2, ADCY3, ADCY4, ADCY5, ADCY6, ADCY7, ADCY8, ADCY9, ADCYAP1, ADD1, ADIPOQ, ADORA1,
ADORA2B, ADRA2A, ADRA2B, ADRA2C, ADRB2, AFAP1L2, AGT, AIDA, AJUBA, AKAP13, AKT1, AKT1S1, ALK, ALS2, AMBRA1, ANAPC1, ANAPC10, ANAPC11, ANAPC2, ANAPC4, ANAPC5, ANAPC7, ANG, ANGPT1, ANGPT4,
ANKRD54, APC, APLP2, APOA1, APOE, APP, ARFGAP1, ARRDC3, ARRDC4, ASNS, ATF3, ATF4, ATF6, ATP2B4, ATP6V0D1, AVPI1, AXIN1, BAD, BAG5, BAK1, BAX, BCCIP, BIRC7, BLM, BMP2,
BMP4, BMP7, BRAF, BTRC, BUB1B, BUB3, C1GALT1C1, C1QTNF2, C5, C5AR1, CAB39, CACUL1, CALCA, CALR, CAMK1, CAMK2N1, CAMK2N2, CAMKK2, CARD10, CARD14, CARTPT, CASP3, CAV1, CAV3, CBLC,
CCDC88A, CCKBR, CCL19, CCL2, CCL21, CCL5, CCN1, CCNA1, CCNA2, CCNB1, CCNB2, CCNB3, CCNC, CCND1, CCND2, CCND3, CCNE1, CCNE2, CCNG1, CCNH, CCNK, CCNL1, CCNL2, CCNQ, CCNT1,
CCNT2, CCNY, CCNYL1, CCR7, CD24, CD300A, CD4, CD40, CD74, CD81, CDC14B, CDC16, CDC20, CDC23, CDC25A, CDC25B, CDC25C, CDC26, CDC27, CDC37, CDC42, CDC6, CDK1, CDK12, CDK2,
CDK4, CDK5, CDK5R1, CDK5R2, CDK5RAP1, CDK5RAP3, CDK7, CDKN1A, CDKN1B, CDKN1C, CDKN2A, CDKN2B, CDKN2C, CDKN2D, CDKN3, CEBPA, CEMIP, CENPE, CEP43, CERS1, CHCHD10, CHI3L1, CHORDC1, CHP1, CHRNA3,
CIB1, CIMAP3, CISH, CKS1B, CKS2, CLN8, CLSPN, CLU, CNPPD1, COPS8, COX11, CRIPAK, CRIPTO, CRK, CRKL, CSF1, CSF1R, CSK, CSNK2B, CSPG4, CTDSP2, CUL1, CUL7, CXCL10, CXCL8,
CXCR4, CXXC1, DAB1, DAB2, DAB2IP, DAXX, DBF4B, DBNDD2, DBNL, DCTN1, DDIT3, DDR2, DDX11, DEPTOR, DIRAS1, DIRAS2, DIRAS3, DLG1, DNAJA1, DNAJB11, DNAJB9, DNAJC3, DOK7, DRD2, DRD4,
DSTYK, DUS2, DUSP1, DUSP10, DUSP12, DUSP14, DUSP16, DUSP18, DUSP19, DUSP2, DUSP21, DUSP22, DUSP26, DUSP3, DUSP4, DUSP5, DUSP6, DUSP7, DUSP8, DUSP9, DVL1, DVL2, DVL3, DYNAP, ECT2,
EDEM1, EDN1, EDN3, EEF1A2, EFNA1, EGF, EGFR, EIF2AK2, EIF2AK3, EIF2S1, EIF4A2, ELANE, ELP1, ELP3, ELP4, EMP2, EPGN, EPHA1, EPHA4, EPHA8, EPM2AIP1, EPO, ERBB2, ERBB3, ERCC6,
EREG, ERN1, ERP29, ERRFI1, EXTL3, EZH2, F2R, FABP4, FAF1, FBXO5, FBXO7, FBXW7, FCER1A, FEM1A, FEM1B, FGF1, FGF10, FGF13, FGF16, FGF18, FGF2, FGFR1, FGFR3, FGR, FKBP14,
FLT1, FLT3, FOXA2, FPR1, FRS2, FTMT, FXN, FZD10, FZD4, FZD5, FZD8, FZR1, GAB1, GADD45A, GADD45B, GADD45G, GAS6, GBA1, GCG, GCKR, GFPT1, GH1, GHR, GHRL, GMFB,
GMFG, GNAI2, GNAQ, GNG3, GOSR2, GPRC5B, GPS1, GPS2, GREM1, GRHL2, GRM1, GRM4, GRM5, GSK3A, GSK3B, GSTP1, GTF2H1, GTPBP4, HACD3, HDGF, HERC5, HERPUD1, HEXIM1, HEXIM2, HGF,
HGS, HHEX, HIPK3, HMGCR, HRAS, HSP90AB1, HSP90B1, HSPA2, HSPA5, HSPB1, HTR2A, HTR2B, HYAL2, HYOU1, IBTK, IGF1R, IGF2, IGFBP1, IKBKG, IL1B, IL1RN, IL6, ILK, INCA1, INPP5K,
INS, INSR, IQGAP1, IQGAP3, IRAK1, IRAK2, IRAK3, IRS1, IRS2, ITGA1, ITGB1BP1, ITGB3, JAK2, JTB, KAT2B, KDELR3, KIDINS220, KIF14, KISS1R, KIT, KITLG, KLF4, KLHDC3, KRAS, LAMTOR2,
LAT, LATS1, LATS2, LAX1, LCP2, LIMK1, LMNA, LPAR1, LPAR2, LPAR3, LRP5, LRP6, LRP8, LRRK2, LTF, LYN, MACROH2A1, MAD2L1, MAD2L2, MADD, MAGEC2, MAGED1, MAGI3, MALT1, MAP2K1,
MAP2K2, MAP2K3, MAP2K4, MAP2K5, MAP2K6, MAP2K7, MAP3K1, MAP3K10, MAP3K11, MAP3K12, MAP3K13, MAP3K14, MAP3K15, MAP3K19, MAP3K2, MAP3K20, MAP3K21, MAP3K3, MAP3K4, MAP3K5, MAP3K6, MAP3K7, MAP3K8, MAP3K9, MAP4K1,
MAP4K2, MAP4K5, MAPK1, MAPK10, MAPK11, MAPK14, MAPK3, MAPK8IP1, MAPK8IP3, MAPKAPK2, MAPKAPK3, MAPKAPK5, MAPRE3, MARK2, MAS1, MBIP, MBTPS1, MBTPS2, MDFI, MDFIC, MEF2C, MEN1, MET, MIDN, MIF,
MLLT1, MMD, MMD2, MNAT1, MOS, MRE11, MST1R, MT3, MTOR, MUC20, MUL1, MVP, MYDGF, MYOCD, NBN, NCK1, NCK2, NCKAP1L, NEK1, NEK10, NEURL1, NF1, NF2, NGF, NHERF1,
NIPSNAP2, NKX3-1, NLRC5, NOD1, NOD2, NOX4, NPFFR2, NPM1, NPRL2, NR2F2, NRAS, NRG1, NRG3, NRK, NTF3, NTRK1, NTRK3, NUP62, P2RX7, PAK1, PAK2, PAK3, PAQR3, PARK7, PARM1,
PARP16, PDCD10, PDCD4, PDE5A, PDE6G, PDE6H, PDGFA, PDGFB, PDGFC, PDGFRA, PDGFRB, PDIA5, PDIA6, PDPK1, PFKFB1, PFKFB2, PHPT1, PIF1, PIK3CA, PIK3CB, PIK3CG, PIK3IP1, PIK3R1, PIK3R2, PIK3R3,
PIK3R5, PIK3R6, PILRB, PIN1, PINK1, PINX1, PKD1, PKD2, PKIA, PKIB, PKIG, PKMYT1, PKN1, PLA2G1B, PLCE1, PLCG1, PLK1, PML, POT1, PPARG, PPEF2, PPM1E, PPM1F, PPP1R1A, PPP1R1B,
PPP1R1C, PPP1R3F, PPP1R3G, PPP2CA, PPP2R1A, PPP2R3C, PPP2R5A, PPP2R5B, PRDX3, PREB, PRKAA1, PRKAB1, PRKAB2, PRKACA, PRKACB, PRKACG, PRKAG1, PRKAG2, PRKAR1A, PRKAR1B, PRKAR2A, PRKAR2B, PRKCA, PRKCD, PRKCZ,
PRKN, PRKRIP1, PRLR, PROK1, PROK2, PROX1, PRPSAP1, PSEN1, PSEN2, PSMA1, PSMA2, PSMA3, PSMA4, PSMA5, PSMA6, PSMA7, PSMA8, PSMB1, PSMB10, PSMB11, PSMB2, PSMB3, PSMB4, PSMB5, PSMB6,
PSMB7, PSMB8, PSMB9, PSMC1, PSMC2, PSMC3, PSMC4, PSMC5, PSMC6, PSMD1, PSMD10, PSMD11, PSMD12, PSMD13, PSMD14, PSMD2, PSMD3, PSMD4, PSMD5, PSMD6, PSMD7, PSMD8, PSMD9, PSME1, PSME2,
PSME3, PSME4, PSMF1, PSRC1, PTEN, PTK2, PTK2B, PTK6, PTPN1, PTPN11, PTPN6, PTPRC, PTPRJ, PXN, PYCARD, PYDC1, RAC1, RACK1, RAD50, RAF1, RALB, RANBP2, RAP1A, RAP2B, RAP2C,
RAPGEF1, RAPGEF2, RAPGEF3, RAPGEF4, RARA, RASGRP1, RB1, RBL1, RBL2, RELN, RGCC, RGS14, RGS2, RGS3, RGS4, RIPK1, RIPK2, RIPK3, RPS2, RPS27A, RPTOR, S100A12, S1PR2, SAA1, SASH1,
SBK2, SDC4, SEC31A, SERINC1, SERINC2, SERINC5, SERP1, SERPINB3, SERTAD1, SESN2, SFN, SFRP1, SFRP2, SFRP5, SH3BP5, SHC1, SHC2, SIRT1, SKP1, SLAMF8, SLC11A1, SLC27A1, SMAD7, SMG8, SMPD1,
SMYD3, SNCA, SNF8, SNX6, SNX9, SOCS1, SOCS2, SOCS3, SOCS4, SOCS5, SOCS6, SOCS7, SOD1, SORL1, SPAG9, SPDYA, SPRED1, SPRED2, SPRED3, SPRY1, SPRY2, SPRY4, SRC, SRCIN1, SRPRA,
SRPRB, SSR1, STIL, STK11, STK3, STK38, STK4, STRADA, STRADB, STUB1, SYK, SYVN1, TAB1, TAB2, TAB3, TAF7, TAOK1, TAOK2, TAOK3, TARBP2, TATDN2, TEK, TENM1, TERF1, TESC,
TFAP4, TGFA, TGFB1, TGFB2, TGFB3, TGFBR1, TGFBR2, THBS1, THY1, TLN1, TLR3, TLR4, TLR6, TLR9, TNF, TNFAIP3, TNFRSF10A, TNFRSF10B, TNFRSF11A, TNFRSF4, TNFSF11, TNFSF15, TNIK, TNXB, TOM1L1,
TOPORS, TP73, TPD52L1, TPP1, TPX2, TRAF2, TRAF4, TRAF6, TRAF7, TRIB1, TRIB2, TRIB3, TRIM27, TRPT1, TSC1, TSC2, TSG101, TSPYL2, TTN, TXN, UBA52, UBASH3B, UBB, UBC, UBE2C,
UBE2D1, UBE2E1, UBE2I, UBE2L3, UBE2N, UBE2S, UCHL1, UCN, UNC119, USP44, VAC14, VANGL2, VAPB, VAV2, VAV3, VEGFA, VLDLR, WEE2, WFS1, WIPI1, WNK1, WNT11, WNT3A, WNT5A, WNT7B,
WRAP53, WWTR1, XBP1, YIF1A, YWHAB, YWHAG, ZBTB17, ZEB2, ZER1, ZFP91, ZFYVE28, ZGPAT, ZNF16, ZNF622, ZNF675, ZP3, ZP4
